Structure: SM1R.apa
Species: Caenorhabditis elegans
Database: WormBase anatomy annotations
Description: post-embryonic cell of pedigree SM1R.apa
Identifier: WBbt:0007303
Parent terms: is a post-embryonic cell

Genes expressed here (1):
- dig-1 (Mesocentin): WBPaper00028377
